# pathological gambling

Organism: Danio rerio
Source: Alliance of Genome Resources disease annotations
Evidence codes: IEA electronic annotation

An impulse control disorder that involves the uncontrollable impulse to gamble, irrespective of the interference the behaviour has on the individual's life.

Associated genes (7):
- comta (catechol-O-methyltransferase a): implicated via orthology, IEA based on COMT (Hsa)
- comtb (catechol-O-methyltransferase b): implicated via orthology, IEA based on COMT (Hsa)
- drd4-rs (dopamine receptor D4 related sequence): implicated via orthology, IEA based on DRD4 (Hsa)
- drd4a (dopamine receptor D4a): implicated via orthology, IEA based on DRD4 (Hsa)
- drd4b (dopamine receptor D4b): implicated via orthology, IEA based on DRD4 (Hsa)
- htr2aa (5-hydroxytryptamine receptor 2Aa): implicated via orthology, IEA based on HTR2A (Hsa)
- htr2ab (5-hydroxytryptamine receptor 2Ab): implicated via orthology, IEA based on HTR2A (Hsa)

Identifier: DOID:12399
Synonyms: compulsive gambling; gambling; pathologic gambling
Parent terms: is a impulse control disorder
